Organism: Homo sapiens
Source: Probes & Drugs

Targets (16):
- BRD4 (bromodomain containing 4): cellular pActivity 5.29
- CDH5 (cadherin 5): antagonist
- CRBN (cereblon): binding agent, inhibitor; biochemical pActivity 5.82; cellular pActivity 7.09
- CUL4A (cullin 4A): inhibitor, modulator; drug target
- DDB1 (damage specific DNA binding protein 1): biochemical pActivity 6.65
- IKZF1 (IKAROS family zinc finger 1): cellular pActivity 7.17
- IKZF2 (IKAROS family zinc finger 2): biochemical pActivity 6.26
- IKZF3 (IKAROS family zinc finger 3): cellular pActivity 7.23
- IL1B (interleukin 1 beta): biochemical pActivity 6.41; cellular pActivity 6.41
- IL6 (interleukin 6): biochemical pActivity 5.92
- MDC1 (mediator of DNA damage checkpoint 1): biochemical pActivity 6.72
- MGR_0879: biochemical pActivity 5.51
- PTGS2 (prostaglandin-endoperoxide synthase 2): negative modulator
- RBX1 (ring-box 1): inhibitor, modulator; drug target
- TNF (tumor necrosis factor): inhibitor; biochemical pActivity 6.66; cellular pActivity 6.66
- TNFSF11 (TNF superfamily member 11): inhibitor

Compound: LENALIDOMIDE
